1-phosphatidylinositol-5-phosphate 4-kinase activity
Gallus gallus, Gene Ontology annotations

Catalysis of the reaction: a 1-phosphatidyl-1D-myo-inositol 5-phosphate + ATP = a 1-phosphatidyl-1D-myo-inositol 4,5-bisphosphate + ADP + H+.

Identifier: GO:0016309
Synonyms: PIP4K
Parent terms: is a phosphatidylinositol kinase activity
Aspect: molecular function
Evidence codes: IBA biological aspect of ancestor; IEA electronic annotation; ISS sequence or structural similarity

Genes annotated directly (3):
- PIP4K2A (phosphatidylinositol-5-phosphate 4-kinase type 2 alpha): enables, IEA; IBA; ISS
- PIP4K2C (phosphatidylinositol-5-phosphate 4-kinase type 2 gamma): enables, IEA; IBA
- PIP4K2B (phosphatidylinositol-5-phosphate 4-kinase type 2 beta): enables, IEA
